Monkeypox virus Zaire-96-I-16 B5R (gene: B5R)
Homo sapiens, Enrichr library Virus-Host PPI P-HIPSTer 2020

Set type: human proteins that interact, or are predicted to interact, with a virus or viral protein
Resource: http://phipster.org/

Genes (650):
A8MQB9, A8MYG8, ABHD17B, ABLIM2, ABTB1, ABTB2, ABTB3, ACAP1, ACAP2, ACAP3, ACBD6, ACVR1C, AGAP1, AGAP11, AGAP2, AGAP3, AGAP4, AGAP5, AGAP6, AGAP7P, AKAP13, AKT1, AKT3, ANK1, ANK2,
ANK3, ANKAR, ANKDD1A, ANKDD1B, ANKEF1, ANKFN1, ANKFY1, ANKHD1, ANKIB1, ANKK1, ANKLE1, ANKLE2, ANKMY1, ANKMY2, ANKRA2, ANKRD1, ANKRD10, ANKRD11, ANKRD12, ANKRD13A, ANKRD13B, ANKRD13C, ANKRD16, ANKRD17, ANKRD18A,
ANKRD18B, ANKRD19P, ANKRD2, ANKRD20A1, ANKRD20A2P, ANKRD20A3P, ANKRD20A4P, ANKRD20A5P, ANKRD20A8P, ANKRD22, ANKRD23, ANKRD24, ANKRD26, ANKRD26P1, ANKRD27, ANKRD28, ANKRD29, ANKRD30A, ANKRD30B, ANKRD30BL, ANKRD31, ANKRD33, ANKRD33B, ANKRD34A, ANKRD34B,
ANKRD34C, ANKRD35, ANKRD36, ANKRD36B, ANKRD36C, ANKRD37, ANKRD39, ANKRD40, ANKRD42, ANKRD44, ANKRD45, ANKRD46, ANKRD49, ANKRD50, ANKRD52, ANKRD53, ANKRD54, ANKRD55, ANKRD6, ANKRD60, ANKRD61, ANKRD62, ANKRD63, ANKRD65, ANKRD66,
ANKRD7, ANKRD9, ANKS1A, ANKS1B, ANKS3, ANKS4B, ANKS6, ANKZF1, APP, ARHGEF28, ASAP1, ASAP2, ASAP3, ASB1, ASB10, ASB11, ASB12, ASB13, ASB14, ASB15, ASB16, ASB18, ASB2, ASB3, ASB4,
ASB5, ASB6, ASB7, ASB8, ASB9, ASPG, ASZ1, AURKA, AURKC, BAG3, BANK1, BARD1, BCL3, BCOR, BCORL1, BMPR2, BRCA1, BRSK1, BRSK2, BUB1B, CADM2, CAMK1, CAMK1D, CAMK2B, CAMKV,
CAMTA1, CAMTA2, CAPZA1, CAPZA2, CASKIN1, CASKIN2, CASP1, CASP10, CASP12, CASP14, CASP2, CASP3, CASP4, CASP5, CASP7, CASP8, CASP9, CCDC144A, CCDC144BP, CCDC144CP, CCDC87, CDK1, CDK10, CDK11A, CDK11B,
CDK13, CDK15, CDK17, CDK2, CDK20, CDK4, CDK5, CDK6, CDK9, CDKL1, CDKL4, CDKN2A, CDKN2B, CDKN2C, CDKN2D, CHEK1, CHEK2, CHFR, CHUK, CILK1, CIT, CLIP3, CLIP4, CLK4, CLPB,
CRLF1, CSNK1A1, CSNK1D, CSNK1E, CSNK1G2, CSNK2A1, CSNK2A2, CSNK2A3, CTTNBP2, CUL3, DAPK1, DAPK3, DCLK1, DCLK2, DCLK3, DDR2, DGKI, DGKZ, DMPK, DST, DYRK1A, DYRK2, DYRK4, DZANK1, EGFR,
EHF, EHMT1, EHMT2, ELK3, ELK4, EMB, EP300, EPHA1, EPHA10, EPHA4, EPHA5, EPHA6, ERBB2, ERBB3, ERBB4, ERF, ERN2, ESPN, ESPNL, ESR1, ETS1, ETS2, ETV1, ETV4, ETV5,
EZR, FANK1, FEM1A, FEM1B, FEM1C, FEV, FHL2, FN1, FYN, GABPA, GABPB1, GABPB2, GATA2, GATA6, GIT1, GIT2, GLS, GLS2, GPANK1, GRB2, GRK1, GRK2, GRK4, GRK5, GRK6,
GRK7, GSK3A, GSK3B, GUCY2C, GUCY2F, HACE1, HECTD1, HIPK1, HIPK2, HIPK3, HIPK4, HSPA4, HSPA5, HSPA8, IBTK, IGF1R, IKBKB, IKBKE, ILK, INSRR, INVS, IRAK1, ISL1, ITGA4, JAK1,
JAK2, KALRN, KANK1, KANK2, KANK3, KANK4, KIDINS220, KMT2A, KRIT1, LATS1, LHX8, LIMD1, LIMS2, LMCD1, LMTK1, LMTK3, LMX1B, LRRK1, LRRK2, LTN1, MAK, MAP2K3, MAP2K7, MAP3K1, MAP3K13,
MAP3K19, MAP3K2, MAP3K3, MAP3K4, MAP3K5, MAP3K7, MAP3K8, MAP4K2, MAP4K5, MAPK1, MAPK10, MAPK11, MAPK13, MAPK14, MAPK15, MAPK3, MAPK4, MAPK6, MAPK7, MAPK8, MAPKAPK3, MARK3, MAST1, MAST3, MAST4,
MASTL, MDM2, MELK, MERTK, MIB1, MIB2, MID1, MID2, MINK1, MOK, MOS, MPHOSPH8, MSN, MTHFD1, MTPN, MYLK3, MYLK4, MYO16, MYO3A, MYO3B, NDUFA9, NEK10, NEK11, NEK2, NEK3,
NEK4, NEK5, NEK6, NEK7, NEK8, NEK9, NFAT5, NFATC3, NFKB1, NFKB2, NFKBIA, NFKBIB, NFKBID, NFKBIE, NFKBIL1, NFKBIZ, NIM1K, NLK, NOTCH1, NOTCH2, NOTCH3, NOTCH4, NPR2, NRARP, NRBP1,
NRBP2, NUAK1, NUAK2, NUDT12, OBI1, OBSCN, OSBPL1A, OSTF1, OTC, OXSR1, PAK1, PAK2, PAK3, PAK4, PAK5, PCGF6, PDGFRB, PDPK1, PDPK2P, PEX10, PHF1, PHKG1, PHKG2, PIK3AP1, PIM1,
PIM2, PIM3, PKMYT1, PKN2, PKN3, PLA2G6, PLEC, PLK1, PLK2, PML, PNCK, POLR1G, POTEA, POTEB, POTEB2, POTEC, POTED, POTEE, POTEF, POTEG, POTEH, POTEI, POTEJ, POTEM, PPP1CA,
PPP1CB, PPP1CC, PPP1R12A, PPP1R12B, PPP1R12C, PPP1R13B, PPP1R13L, PPP1R16A, PPP1R16B, PPP1R27, PPP2CA, PRICKLE1, PRICKLE2, PRKAA1, PRKACA, PRKACB, PRKACG, PRKCA, PRKCB, PRKCD, PRKCE, PRKCI, PRKCQ, PRKCZ, PRKG1,
PRKG2, PRKX, PRKY, PRPF19, PSKH1, PSKH2, PSMC1, PSMD10, PTK6, PXN, Q5SRD3, Q5T2P9, RAB23, RAD23B, RAF1, RAG1, RAI14, RASGRP4, RB1, RBBP6, RBL1, RBL2, RBPJ, RBX1, REL,
RELA, RET, RFXANK, RIPK1, RIPK2, RIPK4, RNASEL, RNF10, RNF113B, RNF135, RNF138, RNF207, RNF40, RNF5, ROR1, ROS1, RPL24, RPS3, RPS6KA1, RPS6KA4, RPS6KB1, RPS6KC1, RPS6KL1, RSKR, SBK2,
SBK3, SCYL2, SFN, SGK1, SGK2, SHANK1, SHANK3, SIGLEC8, SIK3, SLF1, SNCAIP, SNRK, SOWAHA, SOWAHB, SOWAHC, SOWAHD, SPIC, SRC, SRMS, SRPK2, STAT1, STAT3, STK11, STK17A, STK17B,
STK24, STK25, STK3, STK31, STK32A, STK32B, STK32C, STK33, STK35, STK36, STK38L, STK4, STK40, STKLD1, STYK1, SUMO2, TADA2A, TANC1, TANC2, TAOK3, TBCK, TESK2, TEX14, TNIK, TNKS,
TNKS2, TNNI3K, TONSL, TP53, TP53BP2, TP53RK, TRAF3, TRAF6, TRANK1, TRIB1, TRIB3, TRIM10, TRIM21, TRIM27, TRIM28, TRIM5, TRIM55, TRIM62, TRIM73, TRPA1, TRPC1, TRPC4, TRPC5, TRPC6, TRPC7,
TRPV1, TRPV2, TRPV3, TRPV4, TRPV5, TRPV6, TSSK1B, TSSK2, TSSK3, TSSK4, TTBK1, TTBK2, TUBA1A, TUBA1B, TUBA1C, TUBA3C, TUBA3E, TUBA4A, TUBA8, TUBB, TUBB1, TUBB2A, TUBB2B, TUBB3, TUBB4A,
TUBB4B, TUBB6, TUBB8, TUBG1, TUBG2, UACA, UBC, UBD, UHMK1, ULK2, USH1G, VARS1, VCAM1, WEE2, WTIP, YWHAB, YWHAE, YWHAG, YWHAH, YWHAQ, YWHAZ, ZDHHC13, ZDHHC17, ZNF185, ZNHIT1
